GO term: female gamete generation
Species: Drosophila melanogaster
Database: Gene Ontology annotations
Description: Generation of the female gamete; specialised haploid cells produced by meiosis and along with a male gamete takes part in sexual reproduction.
Identifier: GO:0007292
Parent terms: is a gamete generation
Child terms with annotated genes: female meiotic nuclear division (55); vitellogenesis (8); ovulation (6); female germ-line cyst encapsulation (9); oogenesis (547)
Aspect: biological process
Further genes annotated only to more specific terms: 594
Evidence codes: IEA electronic annotation; IMP mutant phenotype

Genes annotated directly (2):
- Khc (Kinesin heavy chain): involved in, IEA
- ppan (peter pan): involved in, IMP PMID:10359593
